GOBP_ALKANESULFONATE_METABOLIC_PROCESS
Homo sapiens, MSigDB 2026.2.Hs, GO biological process

alkanesulfonate metabolic process

Exact source: GO:0019694

Members (11):
LRRC58, BAAT, FMO1, STAT5B, STAT5A, ADO, FMO3, PTER, CSAD, GHR, CDO1
